combined oxidative phosphorylation deficiency 39
Xenopus laevis, Alliance of Genome Resources disease annotations

A combined oxidative phosphorylation deficiency that has material basis in homozygous or compound heterozygous mutation in the GFM2 gene on chromosome 5q13.3.

Identifier: DOID:0111475
Synonyms: COXPD39; GFM2-RELATED CONDITION
Parent terms: is a autosomal recessive disease; is a combined oxidative phosphorylation deficiency
Evidence codes: IEA electronic annotation

Associated genes (1):
- gfm2.L (G elongation factor, mitochondrial 2 L homeolog): implicated via orthology, IEA based on GFM2 (Hsa)
